Phenotype: Hemihypertrophy
Organism: Homo sapiens
Source: Human Phenotype Ontology gene annotations
Overgrowth of only one side of the body.
Identifier: HP:0001528
Synonyms: Asymmetric limb hypertrophy; Asymmetric overgrowth
Parent terms: is a Abnormality of limbs; is a Asymmetric growth
Child terms with annotated genes: Hemihypertrophy of lower limb (2); Hemihypertrophy of upper limb (1)

Genes with this phenotype in their diseases (26):
- ACTB (actin beta): CONGENITAL SMOOTH MUSCLE HAMARTOMA, WITH OR WITHOUT HEMIHYPERTROPHY (OMIM:620470, 1/1)
- AKT1 (AKT serine/threonine kinase 1): Proteus syndrome (OMIM:176920)
- AKT2 (AKT serine/threonine kinase 2): hypoinsulinemic hypoglycemia and body hemihypertrophy (OMIM:240900, 1/3); Hypoinsulinemic hypoglycemia and body hemihypertrophy (ORPHA:293964, obligate)
- BRCA2 (BRCA2 DNA repair associated): Nephroblastoma (ORPHA:654, occasional)
- CDKN1C (cyclin dependent kinase inhibitor 1C): Beckwith-Wiedemann syndrome (OMIM:130650)
- CTR9 (CTR9 component of Paf1/RNA polymerase II complex): Nephroblastoma (ORPHA:654, occasional)
- DIS3L2 (DIS3 like 3'-5' exoribonuclease 2): Nephroblastoma (ORPHA:654, occasional)
- DNMT3A (DNA methyltransferase 3 alpha): Tatton-Brown-Rahman overgrowth syndrome (OMIM:615879, 1/13)
- GeneID:105259599: Beckwith-Wiedemann syndrome (OMIM:130650)
- GPC3 (glypican 3): Nephroblastoma (ORPHA:654, occasional)
- H19 (H19 imprinted maternally expressed transcript): Nephroblastoma (ORPHA:654, occasional); Isolated hemihyperplasia (ORPHA:2128, very frequent)
- HNF1B (HNF1 homeobox B): Medullary sponge kidney (ORPHA:1309, occasional)
- HRAS (HRas proto-oncogene, GTPase): linear nevus sebaceous syndrome (OMIM:163200); Phakomatosis pigmentokeratotica (ORPHA:2874, very rare)
- IGF2 (insulin like growth factor 2): Beckwith-Wiedemann syndrome (OMIM:130650); Isolated hemihyperplasia (ORPHA:2128, very frequent)
- KCNQ1 (potassium voltage-gated channel subfamily Q member 1): Beckwith-Wiedemann syndrome (OMIM:130650)
- KCNQ1OT1 (KCNQ1 opposite strand/antisense transcript 1): Beckwith-Wiedemann syndrome (OMIM:130650); Isolated hemihyperplasia (ORPHA:2128, very frequent)
- KRAS (KRas proto-oncogene, GTPase): linear nevus sebaceous syndrome (OMIM:163200)
- NRAS (NRAS proto-oncogene, GTPase): linear nevus sebaceous syndrome (OMIM:163200)
- PIK3CA (phosphatidylinositol-4,5-bisphosphate 3-kinase catalytic subunit alpha): CLOVES syndrome (OMIM:612918, obligate); CLAPO Syndrome (OMIM:613089, very rare); CLOVES syndrome (ORPHA:140944, frequent); 1 more
- POU6F2 (POU class 6 homeobox 2): Nephroblastoma (ORPHA:654, occasional)
- REST (RE1 silencing transcription factor): Nephroblastoma (ORPHA:654, occasional)
- RNF125 (ring finger protein 125): Tenorio syndrome (OMIM:616260, 1/6)
- TRIM28 (tripartite motif containing 28): Nephroblastoma (ORPHA:654, occasional)
- TRIP13 (thyroid hormone receptor interactor 13): Nephroblastoma (ORPHA:654, occasional)
- WT1 (WT1 transcription factor): Nephroblastoma (ORPHA:654, occasional)
- ZNF699 (zinc finger protein 699): DEGCAGS syndrome (OMIM:619488, 1/13)

Further genes annotated to more specific terms (1):
- RASA1 (RAS p21 protein activator 1)
